Set: cdkn2a
Species: Homo sapiens
Database: Harmonizome dataset GeneRIF Biological Term Annotations
Description: cyclin-dependent kinase inhibitor 2A. This gene generates several transcript variants which differ in their first exons. At least three alternatively spliced variants encoding distinct proteins have been reported, two of which encode structurally related isoforms known to function as inhibitors of CDK4 kinase. The remaining transcript includes an alternate first exon located 20 Kb upstream of the remainder of the gene; this transcript contains an alternate open reading frame (ARF) that specifies a protein which is structurally unrelated to the products of the other variants. This ARF product functions as a stabilizer of the tumor suppressor protein p53 as it can interact with, and sequester, the E3 ubiquitin-protein ligase MDM2, a protein responsible for the degradation of p53. In spite of the structural and functional differences, the CDK inhibitor isoforms and the ARF product encoded by this gene, through the regulatory roles of CDK4 and p53 in cell cycle G1 progression, share a common functionality in cell cycle G1 control. This gene is frequently mutated or deleted in a wide variety of tumors, and is known to be an important tumor suppressor gene. [provided by RefSeq, Sep 2012] (NCBI Entrez Gene Database, 1029)
Set type: biological term
Association: gene-biological term associations from literature-supported statements describing functions of genes
Measurement: association by literature curation

Genes (74):
- PDGFRA (platelet derived growth factor receptor alpha)
- CDKN2B-AS1 (CDKN2B and CDKN2A antisense cis and trans regulatory RNA 1)
- NBN (nibrin)
- CDK4 (cyclin dependent kinase 4)
- CUL1 (cullin 1)
- MGMT (O-6-methylguanine-DNA methyltransferase)
- CDKN1A (cyclin dependent kinase inhibitor 1A)
- POLN (DNA polymerase nu)
- BAP1 (BRCA1 associated deubiquitinase 1)
- CXCR4 (C-X-C motif chemokine receptor 4)
- PRKDC (protein kinase, DNA-activated, catalytic subunit)
- CREBBP (CREB binding lysine acetyltransferase)
- ZBTB33 (zinc finger and BTB domain containing 33)
- XRCC4 (X-ray repair cross complementing 4)
- MTAP (methylthioadenosine phosphorylase)
- PALB2 (partner and localizer of BRCA2)
- ITGA2 (integrin subunit alpha 2)
- CDKN2B (cyclin dependent kinase inhibitor 2B)
- ARID5B (AT-rich interaction domain 5B)
- GATA3 (GATA binding protein 3)
- STK35 (serine/threonine kinase 35)
- KRAS (KRas proto-oncogene, GTPase)
- FOXC1 (forkhead box C1)
- BRCA1 (BRCA1 DNA repair associated)
- BRAF (B-Raf proto-oncogene, serine/threonine kinase)
- FGFR3 (fibroblast growth factor receptor 3)
- SH3GL2 (SH3 domain containing GRB2 like 2, endophilin A1)
- MRE11 (MRE11 double strand break repair nuclease)
- MLH1 (mutL homolog 1)
- MC1R (melanocortin 1 receptor)
- FHIT (fragile histidine triad diadenosine triphosphatase)
- HMGA1 (high mobility group AT-hook 1)
- IDH1 (isocitrate dehydrogenase (NADP(+)) 1)
- ERBB2 (erb-b2 receptor tyrosine kinase 2)
- APC (APC regulator of Wnt signaling pathway)
- CDKN2A (cyclin dependent kinase inhibitor 2A)
- RET (ret proto-oncogene)
- CDKN1B (cyclin dependent kinase inhibitor 1B)
- ESR1 (estrogen receptor 1)
- TGM4 (transglutaminase 4)
- CEBPE (CCAAT enhancer binding protein epsilon)
- SMAD4 (SMAD family member 4)
- FBXW7 (F-box and WD repeat domain containing 7)
- IGF2 (insulin like growth factor 2)
- PTEN (phosphatase and tensin homolog)
- ATM (ATM serine/threonine kinase)
- PAX5 (paired box 5)
- NRAS (NRAS proto-oncogene, GTPase)
- PYCARD (PYD and CARD domain containing)
- EGFR (epidermal growth factor receptor)
- NF2 (NF2, moesin-ezrin-radixin like (MERLIN) tumor suppressor)
- MTHFR (methylenetetrahydrofolate reductase)
- CDH3 (cadherin 3)
- PPP2R2B (protein phosphatase 2 regulatory subunit Bbeta)
- MYC (MYC proto-oncogene, bHLH transcription factor)
- ID4 (inhibitor of DNA binding 4)
- PER2 (period circadian regulator 2)
- RB1 (RB transcriptional corepressor 1)
- MMP2 (matrix metallopeptidase 2)
- ABCB1 (ATP binding cassette subfamily B member 1)
- GSTP1 (glutathione S-transferase pi 1)
- HUS1 (HUS1 checkpoint clamp component)
- KIT (KIT proto-oncogene, receptor tyrosine kinase)
- IKZF1 (IKAROS family zinc finger 1)
- CDK6 (cyclin dependent kinase 6)
- TP73 (tumor protein p73)
- PIK3CA (phosphatidylinositol-4,5-bisphosphate 3-kinase catalytic subunit alpha)
- CYP1A1 (cytochrome P450 family 1 subfamily A member 1)
- HMGA2 (high mobility group AT-hook 2)
- GADD45A (growth arrest and DNA damage inducible alpha)
- NBL1 (NBL1, DAN family BMP antagonist)
- GSTT1 (glutathione S-transferase theta 1)
- TP53 (tumor protein p53)
- MITF (melanocyte inducing transcription factor)
